Gene list: HP_PULMONARY_VALVE_ATRESIA
Species: Homo sapiens
Database: MSigDB 2026.2.Hs, Human Phenotype Ontology
Description: Pulmonary valve atresia. A congenital disorder of the pulmonary valve in which the orifice of the valve fails to develop. [https://orcid.org/0000-0002-0736-9199]
Exact source: HP:0010882

Members (5):
CIROZ, FOXF1, PIGL, POLA1, SMAD2
